Module: cell development (M175)
Species: Homo sapiens
Database: Blood transcription modules (Li and others, 2014)

Genes (13):
- ASCL2 (achaete-scute family bHLH transcription factor 2)
- AXIN2 (axin 2)
- CDX2 (caudal type homeobox 2)
- COL11A1 (collagen type XI alpha 1 chain)
- COL5A1 (collagen type V alpha 1 chain)
- CTHRC1 (collagen triple helix repeat containing 1)
- EPHB2 (EPH receptor B2)
- GAS1 (growth arrest specific 1)
- GREM1 (gremlin 1, DAN family BMP antagonist)
- IHH (Indian hedgehog signaling molecule)
- IRX3 (iroquois homeobox 3)
- SATB2 (SATB homeobox 2)
- SFRP2 (secreted frizzled related protein 2)
